Compounds and their targets, DGIdb
Organism: Homo sapiens

TC-E 5005: PDE10A (inhibitor; GuideToPharmacology)
MK-8189: PDE10A (inhibitor; GuideToPharmacology)
COMPOUND 27 [PMID: 22142545]: PDE10A (inhibitor; GuideToPharmacology)
MARDEPODECT: PDE10A (inhibitor; GuideToPharmacology); LINC00473 (inhibitor; ChEMBL)
PDE4 INHIBITOR 16: PDE10A (inhibitor; GuideToPharmacology); PDE6C (inhibitor; GuideToPharmacology); PDE4D (inhibitor; GuideToPharmacology)
BC11-38: PDE11A (inhibitor; GuideToPharmacology)
COMPOUND 1 [PMID: 26055709]: PDE12 (inhibitor; GuideToPharmacology)
COMPOUND 3 [PMID: 26055709]: PDE12 (inhibitor; GuideToPharmacology)
US9073936, 3: PDE1B (TTD)
US10034861, Example 165: PDE1B (TTD)
US10092575, Example 141: PDE1B (TTD)
US10034861, Example 1: PDE1B (TTD)
AC1LDDOQ: PDE1B (TTD)
US10092575, Example 101: PDE1B (TTD)
US10092575, Example 158: PDE1B (TTD)
AC1MOZOL: PDE1B (TTD)
US10034861, Example 164: PDE1B (TTD)
B7673: PDE1B (TTD)
US9073936, 1: PDE1B (TTD)
US9073936, 2: PDE1B (TTD)
LENRISPODUN: PDE1B (inhibitor; GuideToPharmacology); PDE4A (inhibitor; GuideToPharmacology)
1,2,4-triazole [4,3-a]quinoxaline derivative 3: PDE2A (TTD)
Benzodiazepine derivative 2: PDE2A (TTD)
Imidazo triazine derivative 1: PDE2A (TTD)
Imidazo[5,1-c]pyrido[2,3-e][1,2,4]triazine derivative 5: PDE2A (TTD)
Imidazo[5,1-c]pyrido[2,3-e][1,2,4]triazine derivative 7: PDE2A (TTD)
1,2,4-triazole [1,5-a]pyrimidin-7-yl derivative 1: PDE2A (TTD)
1,2,4-triazole [1,5-a]pyrimidin-7-yl derivative 2: PDE2A (TTD)
PMID27321640-Compound-59: PDE2A (TTD)
PMID27321640-Compound-75: PDE2A (TTD)
Purin-6-one derivative 1: PDE2A (TTD)
1-aryl-4-methyl-[1,2,4]triazolo[4,3-a]quinoxaline derivative 1: PDE2A (TTD)
1-aryl-4-methyl-[1,2,4]triazolo[4,3-a]quinoxaline derivative 3: PDE2A (TTD)
1-aryl-4-methyl-[1,2,4]triazolo[4,3-a]quinoxaline derivative 5: PDE2A (TTD)
Imidazo triazine derivative 2: PDE2A (TTD)
Imidazo triazine derivative 4: PDE2A (TTD)
Imidazotriazinone derivative 1: PDE2A (TTD)
1,2,4-triazole [4,3-a]quinoxaline derivative 1: PDE2A (TTD)
PMID27321640-Compound-76: PDE2A (TTD)
Pyrido[1,2,4]triazolo[4,3-a]pyrazine derivative 2: PDE2A (TTD)
